Disease: esophagus squamous cell carcinoma
Species: Homo sapiens
Database: Rat Genome Database disease ontology annotations
Description: An esophageal carcinoma that derives from epithelial squamous cells located in the esophagus.
Identifier: DOID:3748
Synonyms: esophageal squamous cell carcinoma; oesophagus squamous cell carcinoma; SCC of esophagus; SCC of oesophagus; squamous cell carcinoma of esophagus
Parent terms: is a esophageal carcinoma; is a squamous cell carcinoma; is a Aerodigestive Tract Squamous Cell Carcinoma
Evidence codes: EXP inferred from experiment; HDA high-throughput direct assay; HEP high-throughput expression pattern; IAGP association of genotype and phenotype; IDA direct assay; IEP expression pattern; IMP mutant phenotype; ISO sequence orthology

Genes annotated directly (196):
- TNFAIP3: severity, IEP PMID:28197630
- NOTCH3: EXP from CTD PMID:25151357
- KAT2B: IEP PMID:19525977
- FES: exacerbates, IDA PMID:24936140
- HEIH: exacerbates, IEP PMID:32449803
- BRCA1: IAGP PMID:23749772
- MIR423 (microRNA 423): EXP from CTD PMID:24205249
- HTRA1 (HtrA serine peptidase 1): ameliorates, IMP PMID:23079781 | exacerbates, IEP PMID:23079781
- ADH1B: EXP from CTD PMID:22960999
- MLH1: disease progression, IDA PMID:21674174
- WRAP53: disease progression, IEP PMID:24626331
- GLO1: EXP from CTD PMID:21517111
- DPP4: IEP PMID:24789592
- RUNX3: disease progression, IEP PMID:18500170
- SFN: EXP from CTD PMID:21517111
- RUNX2: IEP PMID:18500170
- ATM: disease progression, IEP PMID:17019709
- CYP2A6: EXP from CTD PMID:11241319
- PTGS2: EXP from CTD PMID:15756444
- CYP1A1: IAGP PMID:11860825
- AKT1: disease progression, IEP PMID:32642408
- CHRNA5: IEP PMID:27610024 | susceptibility, IAGP PMID:23844051
- H19: EXP from CTD PMID:32739445
- MAP3K1: sexual dimorphism, IAGP PMID:32753933
- MAD2L1: EXP from CTD PMID:18691855
- PFN1: EXP from CTD PMID:21517111
- LZTS1: IAGP from ClinVar; IAGP from OMIM; IAGP from ClinVar PMID:25741868; 1 more
- MIR4458: IEP PMID:32449803
- FAT2: EXP from CTD PMID:25151357
- CLPTM1L: IEP PMID:25480402 | susceptibility, IAGP PMID:25007268; IAGP PMID:26716642
- PSME1: EXP from CTD PMID:21517111
- CCND1: EXP from CTD PMID:25151357
- NOTCH1: EXP from CTD PMID:25151357
- AZIN1: IMP PMID:24302582
- SERPINB3: EXP from CTD PMID:21517111
- TGFBR2 (transforming growth factor beta receptor 2): IAGP from OMIM
- GPX3: HDA PMID:20725785 | disease progression, IDA PMID:25050929; IDA PMID:30018730
- CREBBP: EXP from CTD PMID:25151357
- MIR127: IEP PMID:27645894
- SLC1A5: IEP PMID:33609949 | disease progression, IEP PMID:26936531
- CLIC1: EXP from CTD PMID:21517111
- SOX2 (SRY-box transcription factor 2): EXP from CTD PMID:19801978
- SULT1A1: IAGP PMID:12455060
- TAGLN: EXP from CTD PMID:21517111
- XPO1: IEP PMID:24898882 | exacerbates, IEP PMID:25148895
- BUB1B (BUB1 mitotic checkpoint serine/threonine kinase B): EXP from CTD PMID:18691855
- FBXW7: EXP from CTD PMID:25151357
- RB1: EXP from CTD PMID:25151357
- KDM4C: severity, IEP PMID:24224128 | susceptibility, IAGP PMID:15805246
- BLVRB: EXP from CTD PMID:21517111
- HMGN5: EXP from CTD PMID:28914995
- TNFAIP8: EXP from CTD PMID:21969086
- RUNX1: IAGP PMID:30666517
- KRT13: EXP from CTD PMID:21517111
- TERT: IEP PMID:15112252 | susceptibility, IAGP PMID:26716642
- AXIN1 (axin 1): disease progression, IEP PMID:12771989
- SOD2: EXP from CTD PMID:18167182
- EP300: EXP from CTD PMID:17965222
- STIM1: exacerbates, HEP PMID:31843504
- CHRNA7: IEP PMID:27610024 | disease progression, IEP PMID:33603170 | exacerbates, IDA PMID:33603170
- LTA: EXP from CTD PMID:29379198
- TPI1: EXP from CTD PMID:21517111
- MIR217: EXP from CTD PMID:25538231
- FAT4: EXP from CTD PMID:25151357
- PBX3: IEP PMID:32449803
- GSTP1: IAGP PMID:17916905
- HSPA5: EXP from CTD PMID:21517111
- CCHCR1: EXP from CTD PMID:29379198
- DNMT3B: disease progression, IEP PMID:22213175
- MALAT1: EXP from CTD PMID:25538231
- MIR193A: exacerbates, IEP PMID:27203740
- MIR10A: IEP PMID:32997362
- RNF6: IAGP from ClinVar; IAGP from OMIM
- AJUBA: EXP from CTD PMID:25151357
- CDKN1A: EXP from CTD PMID:15375580
- SPEN (spen family transcriptional repressor): IAGP PMID:33363385
- CAPZA1: EXP from CTD PMID:21517111
- EHMT1: IEP PMID:24805087 | disease progression, IEP PMID:24649311
- MIR31: ameliorates, IEP PMID:21658006; ISO PMID:32123074
- SALL4: EXP from CTD PMID:30431698
- CA2: EXP from CTD PMID:21517111
- CALR: EXP from CTD PMID:21517111 | ameliorates, IMP PMID:19684620; IMP PMID:23814025
- GRB7: exacerbates, HEP PMID:26465158; IEP PMID:10797316
- FOXA1: onset, IAGP PMID:27050876; IEP PMID:29788741
- KDM5B: severity, IEP PMID:22534467
- ABCC2: EXP from CTD PMID:21206495
- KRT16 (keratin 16): ISO PMID:8950218
- NOTCH2: EXP from CTD PMID:25151357
- BST2: disease progression, IEP PMID:26832883
- ERBB4: disease progression, IEP PMID:18000820 | susceptibility, IAGP PMID:24916311
- ADCYAP1: EXP from CTD PMID:21517111
- BRCA2: IAGP PMID:21279724
- DCC: IAGP from OMIM; IAGP PMID:8187090
- MMP2: IEP PMID:24789592
- BMI1: IEP PMID:21165554
- SLC16A10: IEP PMID:33609949
- EHMT2: disease progression, IEP PMID:24805087
- PSME2: EXP from CTD PMID:21517111
- MBD4: susceptibility, IAGP PMID:15205355; IAGP PMID:25162968
- MGMT: EXP from CTD PMID:25520135 | disease progression, IDA PMID:21674174
- MMP14: IEP PMID:24789592
- GSTT1: EXP from CTD PMID:17173682; IAGP PMID:17916905; IAGP PMID:25432134
- SOCS1: IEP PMID:31728180 | severity, IEP PMID:21385099 | treatment, ISO PMID:28233302
- HMGB1: EXP from CTD PMID:21517111
- CDKN2A: EXP from CTD PMID:25151357
- KMT2D: EXP from CTD PMID:25151357; IAGP PMID:25151357; IEP PMID:29532228
- ERCC1: treatment, IEP PMID:23263828
- KRT19: EXP from CTD PMID:21517111
- ZCCHC12: EXP from CTD PMID:30431698
- TPM2: EXP from CTD PMID:21517111
- MIR432: IEP PMID:28760781
- TCN2: EXP from CTD PMID:29379198
- BMP6: IEP PMID:22364398
- JAK2: severity, IEP PMID:32158193
- KMT2C (lysine methyltransferase 2C): EXP from CTD PMID:25151357; IAGP PMID:25151357
- XRCC1: EXP from CTD PMID:16639733 | susceptibility, IAGP PMID:25710005 | treatment, IAGP PMID:27123143; IAGP PMID:28356949
- RICTOR: IMP PMID:30119206 | disease progression, IEP PMID:32642408 | severity, IEP PMID:28132115
- HOXB7: severity, IEP PMID:26076456
- EGFR: EXP from CTD PMID:21947696 | severity, IEP PMID:10385363
- CBX8: severity, IEP PMID:25197352
- USP8: EXP from CTD PMID:35022897
- FAP: IEP PMID:24789592
- SLC52A3 (solute carrier family 52 member 3): EXP from CTD PMID:20729853
- STING1: EXP from CTD PMID:25129146
- AZGP1: disease progression, IEP PMID:28053542
- CYP26B1: EXP from CTD PMID:29379198
- FGFR4: treatment, IAGP PMID:25989802
- DAB2IP: severity, IEP PMID:30464518
- FAT3: EXP from CTD PMID:25151357
- HIF1A: EXP from CTD PMID:17201171
- LOXL2: EXP from CTD PMID:24716982
- TP53: EXP from CTD PMID:25151357; IAGP PMID:28789369; ISO from CTD PMID:16543248
- EFNB2: ameliorates, IMP PMID:29190834 | exacerbates, IEP PMID:31885720 | severity, IEP PMID:17611172
- PAGR1: IEP PMID:33833989
- TYMP: EXP from CTD PMID:11641616
- TPM1: EXP from CTD PMID:21517111
- EPB41L3: disease progression, IDA PMID:25050929
- FASN: EXP from CTD PMID:29379198
- EZH2: disease progression, IEP PMID:21165554; IEP PMID:25613619
- MT1X (metallothionein 1X): ISO from CTD PMID:16543248
- CSF1R: HEP PMID:32038997
- TXNDC17: EXP from CTD PMID:21517111
- COL14A1: disease progression, IDA PMID:25050929
- PSMB9 (proteasome 20S subunit beta 9): disease progression, IEP PMID:19492245
- CASP8: exacerbates, IEP PMID:31885720
- CYP24A1: susceptibility, IAGP PMID:28362172
- CRABP1: EXP from CTD PMID:17438526
- B2M: EXP from CTD PMID:21517111
- CFL1: EXP from CTD PMID:21517111
- MSH2: IDA PMID:22265839; IDA PMID:24366688 | disease progression, IDA PMID:21674174
- TNXB: EXP from CTD PMID:29379198
- CYP1B1: ISO PMID:18618592
- PTPRT: susceptibility, IAGP PMID:25967969
- ALDH2: EXP from CTD PMID:16639733
- ANXA1: EXP from CTD PMID:21517111
- PLCE1: EXP from CTD PMID:20729852
- DIDO1: EXP from CTD PMID:30431698
- ATP1B2: EXP from CTD PMID:25129146
- CA1: EXP from CTD PMID:21517111
- FANCA: IAGP PMID:21279724
- PTCH1: disease progression, IEP PMID:16475698
- VENTX: EXP from CTD PMID:30431698
- CSTB: EXP from CTD PMID:21517111
- FUBP1 (far upstream element binding protein 1): IEP PMID:32481602 | exacerbates, IEP PMID:26490982
- KRT17: EXP from CTD PMID:21517111
- CXCL8: severity, IEP PMID:31423201
- JUNB: IEP PMID:19758438 | exacerbates, IEP PMID:30227324
- TAP2: IEP PMID:19492245
- CA12: severity, IEP PMID:26316888
- KRT7: disease progression, IEP PMID:29788741
- MIR494 (microRNA 494): IEP PMID:25480402
- KDM6A: EXP from CTD PMID:25151357; IAGP PMID:25151357; IEP PMID:31804468 | ameliorates, IEP PMID:29351209
- GSTO1: EXP from CTD PMID:21517111
- TET2 (tet methylcytosine dioxygenase 2): IEP PMID:26093090; IEP PMID:27050164 | severity, IAGP PMID:26873401
- TAP1: IEP PMID:19492245
- IDH2: severity, IMP PMID:32367071
- EPHB4: exacerbates, IEP PMID:31885720
- FKBP1A: EXP from CTD PMID:21517111
- GDI2 (GDP dissociation inhibitor 2): EXP from CTD PMID:21517111
- H2BC14: EXP from CTD PMID:21517111
- SLC39A6: EXP from CTD PMID:23644492
- KRT14: EXP from CTD PMID:16543248
- CDKN2B: IAGP PMID:23361049
- TET3: IEP PMID:27050164
- CHRNB4: IEP PMID:27610024
- SLC7A5: IEP PMID:33609949 | disease progression, IEP PMID:26936531; IEP PMID:31726270
- GSTM1: IAGP PMID:11860825; IAGP PMID:25432134
- SETD5: disease progression, IEP PMID:31981592
- WWOX: EXP from CTD PMID:25526675; IAGP from OMIM; IAGP PMID:11956080; 3 more
- NFE2L2: EXP from CTD PMID:25151357
- MMP9: IEP PMID:24789592
- CXCR4 (C-X-C motif chemokine receptor 4): disease progression, IEP PMID:17171785
- MIR31HG: disease progression, IEP PMID:29605445
- FAT1: EXP from CTD PMID:25151357; HEP PMID:24590895; IEP PMID:29365412; 1 more
- OGG1: EXP from CTD PMID:38467300
- PRDX1: EXP from CTD PMID:21517111

Shown not to apply (4):
- CLPTM1L : no association, IAGP PMID:24386361
- GSTM1 : no association, IAGP PMID:17916905
- TERT : no association, IAGP PMID:25007268
- XRCC1 : no association, IAGP PMID:11400117
